# increased histone H4-K16 acetylation during vegetative growth

Organism: Schizosaccharomyces pombe
Source: PomBase single-locus phenotype annotations

A cellular process phenotype observed in the vegetative growth phase of the life cycle in which the acetylation of lysine at position 16 of histone H4 occurs to a greater extent than normal.

Genes whose perturbation gives this phenotype (4):
- clr6 (class 1 histone deacetylase Clr6): clr6-1 (amino_acid_mutation, Not assayed or wild type, Chromatin immunoprecipitation experiment) PMID:16079916; clr6-1 (amino_acid_mutation, Not assayed or wild type, Western blot assay) PMID:11884604
- hos2 (class 1 histone deacetylase Hos2): hos2delta (deletion, Chromatin immunoprecipitation experiment) PMID:16079916
- pst2 (Clr6 histone deacetylase complex subunit Pst2): pst2delta (deletion, Western blot assay) PMID:12773392
- sir2 (histone deacetylase, Sirtuin family, NAD-dependent Sir2): sir2delta (deletion, Chromatin immunoprecipitation experiment) PMID:16079916; sir2delta (deletion, Western blot assay) PMID:18344406

Further genes annotated to more specific terms (8):
- atf1 (Atf-CREB family transcription factor Atf1)
- clr3 (class 2 histone deacetylase Clr3)
- clr4 (histone lysine H3-K9 methyltransferase (Suv39) Clr4)
- hat1 (histone acetyltransferase Hat1)
- mcl1 (DNA polymerase alpha accessory factor Mcl1)
- pcr1 (DNA-binding transcription factor Pcr1)
- pol1 (DNA-directed DNA polymerase alpha catalytic subunit POL1)
- tor1 (TORC2 serine/threonine protein kinase Tor1)

Identifier: FYPO:0007632
Synonyms: increased histone H4K16 acetylation during vegetative growth
Parent terms: is a increased histone acetylation during vegetative growth
Child terms with annotated genes: increased histone H4-K16 acetylation at centromere central core during vegetative growth (2); increased histone H4-K16 acetylation at telomere during vegetative growth (1); increased histone H4-K16 acetylation at subtelomeric heterochromatin during vegetative growth (3); increased histone H4-K16 acetylation at protein coding gene during vegetative growth (1); increased histone H4-K16 acetylation at silent mating-type cassette during vegetative growth (2)
